Relations of Homo sapiens BEND4 in curated interaction databases, through Pathway Commons

BEND4 interacts with JUN (IntAct/BioGRID) [PMID 25609649].